Organism: Xenopus tropicalis
Source: Alliance of Genome Resources disease annotations
Evidence codes: IEA electronic annotation

Associated genes (93):
- slc11a1 (solute carrier family 11 member 1): implicated via orthology, IEA based on SLC11A1 (Hsa)
- LOC101734387 (major histocompatibility complex class I-related gene protein-like): implicated via orthology, IEA based on HLA-A (Hsa)
- mhc1-uba12 (major histocompatibility complex, class 1, UB alpha chain, subfamily 12): implicated via orthology, IEA based on HLA-A (Hsa)
- cyp2a6.5 (cytochrome P450 family 2 subfamily A member 6 gene 5): implicated via orthology, IEA based on CYP2B6 (Hsa)
- rorc (RAR related orphan receptor C): marker via orthology, IEA based on RORC (Hsa)
- LOC101733573 (butyrophilin subfamily 3 member A2): implicated via orthology, IEA based on BTNL2 (Hsa)
- LOC101733514 (selection and upkeep of intraepithelial T-cells protein 1): implicated via orthology, IEA based on BTNL2 (Hsa)
- xilr1 (Ig-like receptor 1): implicated via orthology, IEA based on KIR3DL1 (Hsa), KIR3DS1 (Hsa)
- bpi5 (bactericidal permeability increasing protein 5): marker via orthology, IEA based on BPI (Hsa)
- vdr (vitamin D receptor): implicated via orthology, IEA based on VDR (Hsa)
- pdcd1 (programmed cell death 1): marker via orthology, IEA based on PDCD1 (Hsa)
- cyp2a6.9 (cytochrome P450 family 2 subfamily A member 6 gene 9): implicated via orthology, IEA based on CYP2B6 (Hsa)
- mhc1-uba14 (major histocompatibility complex, class 1, UB alpha chain, subfamily 14): implicated via orthology, IEA based on HLA-A (Hsa)
- LOC100497195 (selection and upkeep of intraepithelial T-cells protein 2): implicated via orthology, IEA based on BTNL2 (Hsa)
- gc (group-specific component (vitamin D binding protein)): marker via orthology, IEA based on GC (Hsa)
- mhc1-uba16.4 (major histocompatibility complex, class 1, UB alpha chain, subfamily 16, member 4): implicated via orthology, IEA based on HLA-A (Hsa)
- LOC100495215 (selection and upkeep of intraepithelial T-cells protein 2-like): implicated via orthology, IEA based on BTNL2 (Hsa)
- sp110 (SP110 nuclear body protein): implicated via orthology, IEA based on SP110 (Hsa)
- mhc1-uba13.5 (major histocompatibility complex, class 1, UB alpha chain, subfamily 13, member 5): implicated via orthology, IEA based on HLA-A (Hsa)
- cd14 (CD14 molecule): marker via orthology, IEA based on CD14 (Hsa)
- mhc1-uba7.3 (major histocompatibility complex, class 1, UB alpha chain, subfamily 7, member 3): implicated via orthology, IEA based on HLA-A (Hsa)
- btnl8 (butyrophilin like 8): implicated via orthology, IEA based on BTNL2 (Hsa)
- cyp2a6.10 (cytochrome P450 family 2 subfamily A member 6 gene 10): implicated via orthology, IEA based on CYP2B6 (Hsa)
- mhc1-uba16 (major histocompatibility complex, class 1, UB alpha chain, subfamily 16, member 1): implicated via orthology, IEA based on HLA-A (Hsa)
- tirap (toll-interleukin 1 receptor (TIR) domain containing adaptor protein): implicated via orthology, IEA based on TIRAP (Hsa)
- rora (RAR related orphan receptor A): marker via orthology, IEA based on RORA (Hsa)
- LOC100490728 (major histocompatibility complex class I-related gene protein-like): implicated via orthology, IEA based on HLA-A (Hsa)
- LOC100494525 (butyrophilin-like protein 10): implicated via orthology, IEA based on BTNL2 (Hsa)
- mr1l (major histocompatibility complex, class I-related like): implicated via orthology, IEA based on HLA-A (Hsa)
- tnf (tumor necrosis factor): marker via orthology, IEA based on TNF (Hsa)
- mhc1-uda (major histocompatibility complex, class 1, UD alpha chain): implicated via orthology, IEA based on HLA-A (Hsa)
- mhc1-uba16.3 (major histocompatibility complex, class 1, UB alpha chain, subfamily 16, member 3): implicated via orthology, IEA based on HLA-A (Hsa)
- mhc1-uba7.6 (major histocompatibility complex, class 1, UB alpha chain, subfamily 7, member 6): implicated via orthology, IEA based on HLA-A (Hsa)
- tlr6 (toll like receptor 6): implicated via orthology, IEA based on TLR1 (Hsa), TLR6 (Hsa)
- xilr2 (Ig-like receptor 2): implicated via orthology, IEA based on KIR3DS1 (Hsa)
- XB5889249 (provisional ortholog of toll like receptor 1): implicated via orthology, IEA based on TLR1 (Hsa), TLR6 (Hsa)
- LOC101731445 (butyrophilin-like protein 10): implicated via orthology, IEA based on BTNL2 (Hsa)
- cish (cytokine inducible SH2 containing protein): implicated via orthology, IEA based on CISH (Hsa)
- mhc1-uaa (major histocompatibility complex, class I, UA alpha chain): implicated via orthology, IEA based on HLA-A (Hsa), HLA-B (Hsa)
- LOC100485074 (butyrophilin subfamily 3 member A2): implicated via orthology, IEA based on BTNL2 (Hsa)
- btn2a1 (butyrophilin subfamily 2 member A1): implicated via orthology, IEA based on BTNL2 (Hsa)
- bpi (bactericidal permeability increasing protein (provisional)): marker via orthology, IEA based on BPI (Hsa)
- LOC105945166 (selection and upkeep of intraepithelial T-cells protein 1): implicated via orthology, IEA based on BTNL2 (Hsa)
- stat1 (signal transducer and activator of transcription 1): implicated via orthology, IEA based on STAT1 (Hsa)
- LOC100485927 (toll-like receptor 2 type-2): implicated via orthology, IEA based on TLR2 (Hsa)
- LOC100496876 (selection and upkeep of intraepithelial T-cells protein 2): implicated via orthology, IEA based on BTNL2 (Hsa)
- mhc1-uba7.4 (major histocompatibility complex, class 1, UB alpha chain, subfamily 7, member 4): implicated via orthology, IEA based on HLA-A (Hsa)
- cyp2a6.4 (cytochrome P450 family 2 subfamily A member 6 gene 4): implicated via orthology, IEA based on CYP2B6 (Hsa)
- mhc1-uba5 (major histocompatibility complex, class 1, UB alpha chain, subfamily 5): implicated via orthology, IEA based on HLA-A (Hsa)
- mhc1-uba7.5 (major histocompatibility complex, class 1, UB alpha chain, subfamily 7, member 5): implicated via orthology, IEA based on HLA-A (Hsa)
- clec4ml (C-type lectin domain family 4 member M like): implicated via orthology, IEA based on CD209 (Hsa)
- LOC100491693 (uncharacterized LOC100491693): implicated via orthology, IEA based on TIRAP (Hsa)
- mhc1-uba6 (major histocompatibility complex, class 1, UB alpha chain, subfamily 6, member 1): implicated via orthology, IEA based on HLA-A (Hsa)
- mhc1-uca (major histocompatibility complex, class 1, UC alpha chain): implicated via orthology, IEA based on HLA-A (Hsa), HLA-B (Hsa)
- cyp2a6.7 (cytochrome P450 family 2 subfamily A member 6 gene 7): implicated via orthology, IEA based on CYP2B6 (Hsa)
- azgp1 (provisional) (alpha-2-glycoprotein 1, zinc-binding (provisional)): implicated via orthology, IEA based on HLA-A (Hsa)
- LOC105946938 (interleukin-1 beta-like): implicated via orthology, IEA based on IL1B (Hsa)
- LOC100485233 (putative selection and upkeep of intraepithelial T-cells protein 1 homolog): implicated via orthology, IEA based on BTNL2 (Hsa)
- tlr2 (toll like receptor 2): implicated via orthology, IEA based on TLR2 (Hsa)
- nfe2l2 (NFE2 like bZIP transcription factor 2): implicated via orthology, IEA based on NFE2L2 (Hsa)
- tlr1 (toll-like receptor 1): implicated via orthology, IEA based on TLR6 (Hsa)
- mhc1-uba7.2 (major histocompatibility complex, class 1, UB alpha chain, subfamily 7, member 2): implicated via orthology, IEA based on HLA-A (Hsa)
- mhc1-uba13.2 (major histocompatibility complex, class 1, UB alpha chain, subfamily 13, member 2): implicated via orthology, IEA based on HLA-A (Hsa)
- mhc1-uba13 (major histocompatibility complex, class 1, UB alpha chain, subfamily 13, member 1): implicated via orthology, IEA based on HLA-A (Hsa)
- mhc1-uba2.2 (major histocompatibility complex, class 1, UB alpha chain, subfamily 2, member 2): implicated via orthology, IEA based on HLA-A (Hsa)
- mhc1-uba13.3 (major histocompatibility complex, class 1, UB alpha chain, subfamily 13, member 3): implicated via orthology, IEA based on HLA-A (Hsa)
- mhc1-uba13.4 (major histocompatibility complex, class 1, UB alpha chain, subfamily 13, member 4): implicated via orthology, IEA based on HLA-A (Hsa)
- il1b (interleukin 1 beta): implicated via orthology, IEA based on IL1B (Hsa)
- mhc1-uba1.2 (major histocompatibility complex, class 1, UB alpha chain, subfamily 1, member 2): implicated via orthology, IEA based on HLA-A (Hsa)
- cyp2a6.6 (cytochrome P450 family 2 subfamily A member 6 gene 6): implicated via orthology, IEA based on CYP2B6 (Hsa)
- mhc2-dab (major histocompatibility complex, class II, DA beta): implicated via orthology, IEA based on HLA-DRB1 (Hsa); IEA based on HLA-DQB1 (Hsa), HLA-DRB1 (Hsa)
- LOC101733331 (butyrophilin subfamily 3 member A2): implicated via orthology, IEA based on BTNL2 (Hsa)
- bpil (bactericidal permeability increasing protein like): marker via orthology, IEA based on LBP (Hsa)
- LOC101733623 (selection and upkeep of intraepithelial T-cells protein 2): implicated via orthology, IEA based on BTNL2 (Hsa)
- cxcl8b.2 (C-X-C motif chemokine ligand 8b gene 2): implicated via orthology, IEA based on CXCL8 (Hsa) | marker via orthology, IEA based on CXCL8 (Hsa)
- cxcl8a (C-X-C motif chemokine ligand 8a gene 1): marker via orthology, IEA based on CXCL8 (Hsa) | implicated via orthology, IEA based on CXCL8 (Hsa)
- cxcl2 (C-X-C motif chemokine ligand 2): implicated via orthology, IEA based on CXCL8 (Hsa) | marker via orthology, IEA based on CXCL8 (Hsa)
- ereg (epiregulin): implicated via orthology, IEA based on EREG (Hsa)
- cxcl8a.2 (C-X-C motif chemokine ligand 8a gene 2): implicated via orthology, IEA based on CXCL8 (Hsa) | marker via orthology, IEA based on CXCL8 (Hsa)
- mhc1-uba2 (major histocompatibility complex, class 1, UB alpha chain, subfamily 2, member 1): implicated via orthology, IEA based on HLA-A (Hsa)
- mhc1-uba4 (major histocompatibility complex, class 1, UB alpha chain, subfamily 4): implicated via orthology, IEA based on HLA-A (Hsa)
- cyp2a6.2 (cytochrome P450 family 2 subfamily a member 6 gene 2): implicated via orthology, IEA based on CYP2B6 (Hsa)
- LOC101731430 (selection and upkeep of intraepithelial T-cells protein 2-like): implicated via orthology, IEA based on BTNL2 (Hsa)
- LOC100495695 (butyrophilin-like protein 8): implicated via orthology, IEA based on BTNL2 (Hsa)
- cyp2a6.8 (cytochrome P450 family 2 subfamily A member 6 gene 8): implicated via orthology, IEA based on CYP2B6 (Hsa)
- il12rb1 (interleukin 12 receptor subunit beta 1): implicated via orthology, IEA based on IL12RB1 (Hsa)
- cd274 (CD274 molecule): marker via orthology, IEA based on CD274 (Hsa)
- LOC100497039 (selection and upkeep of intraepithelial T-cells protein 2): implicated via orthology, IEA based on BTNL2 (Hsa)
- nrg1 (neuregulin 1): implicated via orthology, IEA based on NRG1 (Hsa)
- ifng (interferon gamma): implicated via orthology, IEA based on IFNG (Hsa)
- LOC100496798 (butyrophilin subfamily 1 member A1): implicated via orthology, IEA based on BTNL2 (Hsa)
- mhc1-uba15 (major histocompatibility complex, class 1, UB alpha chain, subfamily 15): implicated via orthology, IEA based on HLA-A (Hsa)
- mhc1-uba16.2 (major histocompatibility complex, class 1, UB alpha chain, subfamily 16 member 2): implicated via orthology, IEA based on HLA-A (Hsa)

Further genes annotated to more specific terms (101):
ada, ada.2, ada2, adipoq, akt1, alox5, apcs.2, apcs.3, atf3, c3, ccl5, ccr2, cd36, cd36l, cd40lg, cd86, clec6a, crp.1, crp.2, cxcl10, cxcl9, cyba, cyp27b1, ddit3, dmbt1l,
dusp14, egfr, fcgr1, fcrla, fcrlb, foxp3, gbe1, gbp1, gbp3, gbp5, gbp5.2, gbp6.2, gstm1, gstt1, gzma, gzmak, ifngr2, ifngr2.2, il10, il18, il4r, il6, il6r, irak1, itih4,
jun, LOC100488536, LOC100490516, LOC100490686, LOC100491968, LOC100492134, LOC100492966, LOC100494132, LOC100494460, LOC100495962, LOC100496716, LOC100497613, LOC100497762, LOC100497914, LOC101731336, LOC101731406, LOC101732468, LOC101732815, LOC101734099, LOC105948225, LOC105948365, LOC108646250, LOC108648274, LOC116406716, LOC116406732,
LOC116406853, LOC116406854, LOC116406855, LOC116406858, LOC116406860, LOC116407627, LOC116407652, LOC116412419, lta, marco, mbl2, mif, mmp9.2, nfkbia, nos2, pdcd1lg2, ptpn22, sftpa, tap1, tap2, tlr8, tlr9, tnc, XB22062350, XB5960289,
XB5962685

Disease: tuberculosis
A primary bacterial infectious disease that is located in lungs, located in lymph nodes, located in pericardium, located in brain, located in pleura or located in gastrointestinal tract, has material basis in Mycobacterium tuberculosis, which is transmitted by droplets released into the air when an infected person coughs or sneezes.
Identifier: DOID:399
Synonyms: Bcg infection, tuberculoid, antibiotic-responsive; Koch's disease; Koch disease; Kochs Disease; mycobacterium tuberculosis; tuberculoses
Parent terms: is a primary bacterial infectious disease; is a Mycobacterium Infections; is a Disease Susceptibility
Child terms with annotated genes: extrapulmonary tuberculosis (18); infantile onset multisystem autoimmune disease 4 (1); ocular tuberculosis (1); pulmonary tuberculosis (122); multidrug-resistant tuberculosis (2)
